Set: BCsamples
Species: Homo sapiens
Database: Enrichr library Enrichr Users Contributed Lists 2020
Set type: gene lists contributed by users
Resource: https://maayanlab.cloud/Enrichr

Genes (253):
AFAP1L2, ALDOB, ALMS1, ANGEL2, ANKLE2, ANKRD53, ANLN, APEX1, ARL2, ARL8A, ASPM, ATAT1, ATM, AURKA, AURKC, BBS4, BICD2, BIRC6, BLM, BRCA1, BRSK2, BUB1, C2CD3, CAMK2N2, CAMSAP2,
CAPG, CAPN6, CAPRIN2, CAV2, CCDC28B, CCDC8, CCDC88A, CCNA2, CCNB2, CCNF, CCNY, CCT4, CD28, CDC16, CDC27, CDC42, CDC6, CDCA5, CDCA8, CDK1, CDK14, CDK4, CDKN1A, CENPE, CENPI,
CENPQ, CENPW, CEP104, CEP170, CEP192, CEP250, CEP350, CEP41, CEP55, CEP57, CEP63, CHAMP1, CHD3, CHD4, CHEK1, CKAP2, CKAP2L, CKAP5, CLASP1, CLASP2, CSPP1, CUL3, CUL7, CYLD, DCTN2,
DDX11, DDX11L8, DDX12P, DOCK10, DOCK2, DOCK4, DOCK8, DRD2, DRD3, DSN1, DTL, DUSP3, ECT2, EDN1, EDN3, EFHC1, EML2, ERCC1, FBF1, FBXL15, FER, FHL1, FLCN, FOXA1, GAS1,
GCC2, GNAI3, GPSM2, HAUS1, HAUS6, HEPACAM2, HJURP, HOOK2, HRAS, HTT, IGF1, IL1B, IQCB1, ITGAV, ITGB3, JTB, KIAA0586, KIF11, KIF13A, KIF14, KIF20B, KIF23, KIF2A, KIF2C, KIF4A,
KIF4B, KIFC3, KLHL13, KNSTRN, KNTC1, KPNB1, L3MBTL1, LATS2, MAD1L1, MAD2L1, MAP3K11, MAPKAPK2, MASTL, MCPH1, MKI67, MRGPRX2, MRGPRX3, MYH10, NAA50, NABP1, NCAPD2, NCAPD3, NCAPG, NCAPH, NDC80,
NDEL1, NEDD1, NEK1, NEK2, NIPBL, NKX3-1, NPM1, NPM2, NSMCE2, NUF2, NUMA1, NUP133, NUP85, NUSAP1, OPN1LW, OPN1MW, OPN1MW2, OPN1MW3, OR1A1, OR1A2, OR2A4, OR2A7, PCNA, PDGFB, PDS5A,
PDXP, PHB2, PHF13, PIK3C3, PIM3, PKD2, PKN2, PKP4, PLK1, PNPT1, PPP1R12A, PRDM5, PRKACA, PRKAR2A, PRPF40A, PSEN2, RAB11FIP3, RAB8A, RAD18, RAD50, RAD51D, RALA, RAN, RASSF2, RB1,
RGCC, RGS14, RHOC, RPGRIP1L, RPRD1B, RPS6KB1, SBDS, SDCBP, SENP6, SETDB2, SKA2, SMAD3, SMAD4, SMARCAD1, SMC3, SMC4, SMC5, SMC6, SNAP29, SON, SPHK1, SPIRE1, SS18L1, SSNA1, STOX1,
TACC3, TAL1, TAOK3, TAS2R13, TLK2, TNKS, TOP2A, TPR, TPX2, TRAPPC12, TUBA1A, TUBG1, TUBGCP6, UBE2C, USH1C, USP2, USP22, USP3, USP33, UXT, VPS4B, WRN, XPC, XPO1, ZNF268,
ZNF484, ZW10, ZWINT
